# tRNA pseudouridine(13) synthase activity

Organism: Rattus norvegicus
Source: Gene Ontology annotations
Aspect: molecular function
Evidence codes: ISO sequence orthology

Catalysis of the reaction: uridine(13) in tRNA = pseudouridine(13) in tRNA.

Genes annotated directly (1):
- Pus7 (pseudouridine synthase 7): enables, ISO

Identifier: GO:0160150
Parent terms: is a tRNA pseudouridine synthase activity
